long-chain fatty aldehyde dehydrogenase (NAD+) activity
Saccharomyces cerevisiae S288C, Gene Ontology annotations

Catalysis of the reaction: a long-chain fatty aldehyde + H2O + NAD+ = a long-chain fatty acid + 2 H+ + NADH.

Identifier: GO:0050061
Synonyms: long-chain-aldehyde dehydrogenase activity
Parent terms: is a fatty aldehyde dehydrogenase (NAD+) activity
Aspect: molecular function
Evidence codes: IEA electronic annotation

Genes annotated directly (1):
- HFD1 (hexadecenal dehydrogenase): enables, IEA
